TP63-23658742-EP156T-HUMAN (part 1 of 2)
Homo sapiens, Harmonizome dataset ChEA Transcription Factor Binding Site Profiles

Study: PMID:23658742
Set type: transcription factor binding site profile
Association: gene-transcription factor binding site profile associations from low-throughput or high-throughput transcription factor functional studies
Measurement: association by data aggregation

Genes (3568):
A1CF, A2ML1, A4GALT, AACS, AACSP1, AARD, AASS, ABCA12, ABCA17P, ABCA4, ABCA5, ABCB11, ABCB9, ABCC5, ABCD3, ABCG1, ABCG2, ABHD17C, ABHD2, ABHD5, ABI1, ABI3BP, ABLIM1, ABLIM3, ABO,
ABRACL, ABTB3, ACACB, ACBD6, ACER2, ACER3, ACKR3, ACKR5, ACOT12, ACOT7, ACOT9, ACP7, ACSL1, ACSL3, ACSL4, ACTL7A, ACTL7B, ACTR3, ACTR6, ACVR1B, ACY3, ACYP2, ADAD2, ADAM19, ADAM22,
ADAM29, ADAM30, ADAM5, ADAM8, ADAMTS1, ADAMTS16, ADAMTS19, ADAMTS20, ADAMTS3, ADAMTS8, ADAMTSL1, ADARB1, ADARB2-AS1, ADCK2, ADCY8, ADCY9, ADGRA3, ADGRB2, ADGRD2, ADGRF1, ADGRF2P, ADGRF4, ADGRG4, ADGRG7, ADGRL2,
ADGRL4, ADH7, ADK, ADRA1B, ADRA2A, ADRA2C, ADRB1, ADRB2, ADSS2, ADTRP, AEBP2, AFAP1, AFTPH, AGAP3, AGL, AGMO, AGO2, AGPAT2, AGPAT4-IT1, AGPS, AHCY, AHNAK, AHR, AIFM1, AJUBA,
AK2, AK3, AKAP12, AKAP13, AKAP6, AKAP9, AKIRIN2, AKNA, AKNAD1, AKR1B1, AKR7A2P1, AKT2, ALAS1, ALB, ALCAM, ALDH1A1, ALDH1A3, ALDH7A1, ALG10, ALG13, ALG5, ALK, ALKAL1, ALKBH3, ALKBH4,
ALKBH8, ALLC, ALOX15B, ALOX5, ALPK2, AMBP, AMBRA1, AMELY, AMER3, AMFR, AMIGO2, AMN1, AMOTL1, AMOTL2, AMTN, ANAPC7, ANGPT2, ANK1, ANK2, ANKEF1, ANKFY1, ANKH, ANKIB1, ANKMY1, ANKRD1,
ANKRD10, ANKRD11, ANKRD13C, ANKRD18A, ANKRD19P, ANKRD2, ANKRD22, ANKRD28, ANKRD29, ANKRD31, ANKRD33B, ANKRD35, ANKRD40CL, ANKRD44, ANKRD45, ANKRD46, ANKS6, ANKUB1, ANLN, ANO1, ANO4, ANTXR1, ANTXR2, ANTXRL, ANXA1,
ANXA10, ANXA13, ANXA2, ANXA2P2, ANXA4, AP1B1, AP3B1, APCDD1, APCDD1L, APLN, APLP2, APMAP, APOO, APP, APPBP2, APRT, AQP10, AQP4, AQP7, AQP7P1, AQP9, ARAP3, ARFGAP3, ARFGEF1, ARFIP1,
ARHGAP10, ARHGAP17, ARHGAP18, ARHGAP21, ARHGAP23, ARHGAP26, ARHGAP27P1, ARHGAP30, ARHGAP35, ARHGAP5, ARHGAP6, ARHGDIB, ARHGEF12, ARHGEF18, ARHGEF19, ARHGEF33, ARHGEF37, ARHGEF4, ARID1B, ARID3B, ARL14EP, ARL4A, ARL4C, ARL4D, ARL8B,
ARL9, ARMC10, ARMC2, ARMC9, ARPC5, ARPC5L, ARPP19, ARSI, ARSJ, ART3, ARTN, ASAH1, ASAH2, ASAP1, ASAP1-IT1, ASAP2, ASB1, ASB13, ASB2, ASCC1, ASCC3, ASCL2, ASPH, ASPNAT, ASPRV1,
ASS1, ASTN2, ASXL1, ASXL3, ATF1, ATF3, ATF7IP, ATF7IP2, ATG16L1, ATG4A, ATG5, ATL2, ATM, ATOSA, ATP10B, ATP11C, ATP1A1, ATP1A2, ATP1B1, ATP1B3, ATP23, ATP2A2, ATP2B4, ATP5IF1, ATP5PO,
ATP6V1D, ATP6V1H, ATRN, ATXN1, ATXN10, ATXN1L, ATXN3, AUH, AURKB, AVPI1, AXIN1, B3GALT5, B3GAT2, B3GNT5, B4GALNT2, B4GALT1, BAALC, BAALC-AS2, BAAT, BACH1, BACH2, BAG3, BAIAP2L2, BAP1, BARX1,
BAZ1A, BBLN, BBOX1, BBS12, BCAS1, BCAS2, BCAS4, BCAT1, BCL10, BCL11A, BCL2L1, BCL2L10, BCL2L14, BCLAF1, BCR, BDKRB1, BDKRB2, BDNF, BEND5, BEST3, BET1, BEX3, BFSP1, BHLHE40, BHMT,
BICD2, BICDL1, BICRA, BIK, BLK, BLNK, BMAL1, BMP1, BMP2K, BMP4, BMP7, BMPER, BMS1, BNC1, BOC, BOD1, BOD1L1, BORCS5, BPESC1, BPGM, BPNT2, BRAF, BRD4, BRMS1L, BRWD1,
BSX, BTBD3, BTC, BTG1, BTG2, BTG3, BTNL8, BZW2, C10orf67, C10orf88, C11orf91, C12orf42, C12orf56, C12orf75, C17orf100, C17orf107, C17orf67, C17orf78, C19orf33, C1D, C1GALT1, C1orf105, C1orf116, C1orf220, C1QBP,
C1QTNF7, C1S, C20orf203, C22orf31, C2CD2, C2orf42, C3orf49, C3orf62, C4BPB, C4orf51, C5orf46, C7, C8orf74, C8orf76, C9orf72, C9orf85, CA12, CA6, CABCOCO1, CABP5, CACNA1E, CACUL1, CALB1, CALCRL, CALD1,
CALM1, CALML3, CALML6, CAMK1G, CAMK2B, CAMK2G, CAMK4, CAMP, CAP2, CAPN11, CAPN12, CAPN2, CARD10, CARINH, CARMIL1, CASKIN1, CASP12, CASQ2, CASTOR3P, CASZ1, CAV2, CAV3, CAVIN2, CBFA2T2, CBLB,
CBLC, CBLL1, CBR1, CBX2, CBY2, CC2D1B, CC2D2A, CCDC138, CCDC14, CCDC144NL, CCDC150, CCDC158, CCDC167, CCDC17, CCDC172, CCDC178, CCDC185, CCDC190, CCDC28A, CCDC30, CCDC32, CCDC34, CCDC54, CCDC80, CCDC81,
CCDC85C, CCDC90B, CCDC9B, CCER1, CCK, CCKAR, CCL11, CCL23, CCL27, CCL28, CCM2, CCN1, CCN2, CCN3, CCN4, CCN6, CCND1, CCNG2, CCNH, CCNK, CCNO, CCNQP1, CCP110, CCR1, CCR3,
CCR4, CCR5, CCR7, CCSAP, CCT4, CD109, CD2, CD28, CD300LD, CD40, CD44, CD46, CD47, CD52, CD58, CD70, CD82, CD86, CD93, CD96, CD99L2, CDAN1, CDC14C, CDC16, CDC25B,
CDC25C, CDC42, CDC42BPA, CDC42BPG, CDC42EP1, CDC42EP3, CDC42SE2, CDC7, CDCA7, CDCA7L, CDCP2, CDH1, CDH11, CDH26, CDH3, CDHR2, CDK1, CDK13, CDK5RAP1, CDK5RAP2, CDK6, CDKN1A, CDKN2A-AS1, CDKN2B, CDKN3,
CDNF, CDO1, CDS1, CEACAM21, CEBPA, CEBPD, CEBPG, CELSR1, CELSR2, CEMIP2, CENATAC, CENPU, CEP152, CEP170P1, CEP250, CEP41, CEP68, CEP76, CERS3, CERS4, CERS6, CERT1, CFAP126, CFAP144, CFAP161,
CFAP20, CFAP251, CFAP300, CFAP58, CFAP92, CFDP1, CGA, CGAS, CH25H, CHD7, CHD9, CHGA, CHIT1, CHML, CHP2, CHRM3, CHRNA2, CHRNB1, CHST11, CHST14, CHST15, CHST3, CHST5, CHST6, CHST7,
CHST9, CHSY3, CIBAR2, CILP, CIMAP3, CIMIP5, CIROZ, CITED4, CKMT2, CLASP1, CLASP2, CLBA1, CLCA2, CLCA3P, CLCA4, CLCN1, CLDN10, CLDN11, CLDN14, CLDN16, CLDN17, CLDN22, CLDN5, CLEC10A, CLEC18B,
CLEC3B, CLEC7A, CLECL1, CLIC6, CLIP2, CLK4, CLLU1, CLMB, CLNK, CLPTM1L, CLRN3, CLSTN1, CLTCL1, CLXN, CMAS, CMIP, CMKLR1, CMKLR2, CMPK1, CMPK2, CMTM6, CMTM8, CMTR1, CNGA3, CNKSR3,
CNN2, CNN3, CNOT1, CNOT6, CNOT6L, CNOT8, CNPY1, CNTF, CNTN1, CNTN3, COA8, COBL, COBLL1, COG2, COG3, COG6, COL17A1, COL19A1, COL1A2, COL21A1, COL28A1, COL4A1, COL5A1, COL5A2, COL7A1,
COLCA1, COLGALT2, COMMD5, COMMD9, COMTD1, COQ4, CORO1C, CORO2A, CORO2B, CORT, COX7A2L, CP, CPD, CPEB3, CPEB4, CPLX2, CPM, CPNE8, CPO, CPQ, CPSF2, CPSF4, CPSF4L, CPT2, CRADD,
CRAT, CREB3, CREG1, CREG2, CRISPLD2, CRMP1, CROCC, CRPPA, CRTAM, CRYBB1, CRYBG1, CRYGS, CSF1, CSNK1A1, CSNK1A1L, CSNK1D, CSNK1E, CSRNP2, CSRP2, CST9L, CSTA, CT62, CTBP2, CTDSPL, CTHRC1,
CTNNBIP1, CTNND2, CTPS1, CTSC, CTSG, CTSK, CTSL3P, CTSO, CTSS, CTTNBP2NL, CUEDC1, CUL1, CUL3, CUX1, CWH43, CXCL1, CXCR2, CYB561, CYB5D2, CYB5R2, CYBRD1, CYLD, CYMP, CYP1B1, CYP21A2,
CYP26A1, CYP26B1, CYP3A4, CYP3A7, CYP4B1, CYP4F3, CYP51A1, CYRIA, CYRIB, CYYR1, D2HGDH, DAB2, DACH2, DAD1, DAG1, DAO, DAPK2, DAPL1, DAW1, DCAF17, DCAF8L1, DCAKD, DCBLD1, DCBLD2, DCC,
DCLK3, DCP2, DCTPP1, DDHD1, DDI1, DDIT3, DDR1, DDX1, DDX10, DDX12P, DDX17, DDX25, DDX3X, DDX42, DDX53, DDX59, DDX60, DDX60L, DEDD2, DEF6, DEFB1, DEFB136, DELE1, DENND1B, DENND2B,
DENND3, DENND4A, DENND6A, DERA, DESI2, DGCR2, DGCR5, DGKG, DGKH, DGKI, DGUOK, DHRS12, DHRS2, DHRS7C, DHRS9, DHX8, DIABLO, DIAPH3, DIO3OS, DIPK1A, DIPK2A, DIS3, DIS3L2, DISP2, DISP3,
DKFZP434J0226, DKFZP586I1420, DKK1, DLC1, DLEU2L, DLEU7, DLG1, DLG2, DLGAP1, DMBX1, DMD, DMRT3, DMTN, DNAAF9, DNAH8, DNAI2, DNAI3, DNAI7, DNAJB12, DNAJB6, DNAJB7, DNAJC10, DNAJC15, DNAJC5B, DNASE1L3,
DNER, DNM1P35, DNM3, DNMBP, DOCK10, DOCK5, DOCK9, DOK7, DOP1A, DOP1B, DPEP1, DPEP2, DPH5, DPH6, DPH7, DPP4, DPP9, DR1, DRAM1, DRD2, DRD5, DSC1, DSC3, DSCAM, DSE,
DSG1, DSP, DST, DTD2, DTHD1, DTNB, DTX2, DUOX1, DUSP10, DUSP11, DUSP14, DUSP22, DUSP29, DUSP4, DUSP6, DUSP7, DYNC1I1, DYNC1I2, DYNC1LI1, DYNLRB2, DYRK1A, DYRK3, E2F3, EAF2, EBF3,
EDA2R, EDAR, EDEM1, EDN1, EDN2, EEA1, EEF1G, EEFSEC, EFCAB11, EFEMP1, EFNA5, EFNB1, EFNB2, EFR3A, EGFL7, EGFLAM, EGFR, EGOT, EGR1, EGR3, EHD1, EHD4, EHF, EID1, EIF1B,
EIF2AK3, EIF3D, EIF3IP1, EIF5, ELAC2, ELAVL2, ELF1, ELK3, ELK4, ELL, ELL2, ELN, ELOVL4, ELOVL5, ELOVL6, EMB, EMC3, EMCN, EML1, EML6, EMP2, EN2, ENHO, ENO1, ENPP2,
ENSA, ENTPD3, ENTPD4, ENTPD7, ENTREP1, EOMES, EPAS1, EPB41L4B, EPB42, EPCAM, EPGN, EPHA2, EPHA3, EPHA6, EPHB1, EPHB3, EPM2A, EPN3, EPS15L1, EPSTI1, EQTN, ERAP1, ERBB4, ERC1, ERC2-IT1,
ERCC1, ERCC6L2, ERCC6L2-AS1, EREG, ERG, ERICH6, ERLIN1, ERMP1, ERP44, ERRFI1, ERVFRD-1, ESRP1, ETAA1, ETF1, ETNK2, ETNPPL, ETS1, ETS2, ETV1, ETV5, ETV6, EVA1A, EVC, EVX1, EXD1,
EXOC3L2, EXOC6B, EXOSC4, EXOSC7, EXT1, EXTL2, EXTL3, EYA2, F2R, F2RL1, F3, F5, FAABTP, FABP5, FABP7, FADD, FADS1, FAF2, FAH, FAIM, FAM110A, FAM114A2, FAM117B, FAM120A2P, FAM120B,
FAM135A, FAM13C, FAM151B, FAM162A, FAM168B, FAM169A, FAM170A, FAM174A, FAM174B, FAM177B, FAM181A-AS1, FAM181B, FAM204A, FAM20B, FAM216B, FAM220A, FAM221B, FAM234B, FAM241B, FAM3C, FAM43A, FAM47B, FAM50B, FAM78B, FAM81A,
FAM86C1P, FAM99A, FANK1, FAR1, FARP2, FAS, FASLG, FASN, FAT1, FAT2, FAXDC2, FBLN2, FBN1, FBN2, FBN3, FBRSL1, FBXL20, FBXO22-AS1, FBXO25, FBXO28, FBXO32, FBXO42, FBXO47, FBXW11, FBXW2,
FBXW7, FCAMR, FCER1A, FCGR2A, FCHO2, FCN2, FCRLA, FDXR, FEM1B, FER1L5, FER1L6, FERD3L, FERMT1, FERMT2, FERRY3, FEZ1, FEZF1, FFAR2, FGD2, FGD3, FGF1, FGF9, FGFR2, FGG, FGGY,
FHDC1, FHIP1A, FHIP2B, FHL2, FIGNL1, FIGNL2, FILIP1L, FIS1, FITM1, FKBP9P1, FLJ23867, FLRT2, FLRT3, FLVCR1, FMC1, FMN1, FMNL2, FMO9P, FN1, FNBP1, FNDC3A, FNDC5, FNIP1, FNIP2, FNTA,
FNTB, FOSB, FOSL1, FOSL2, FOXA1, FOXB2, FOXC1, FOXJ1, FOXK1, FOXK2, FOXL1, FOXN2, FOXN3, FOXO1, FOXO3, FRAS1, FRG1BP, FRG2C, FRMD1, FRMD4A, FRMD4B, FRMD6, FRMPD4, FRRS1, FRYL,
FRZB, FSCN1, FSHB, FSIP1, FST, FTH1, FTL, FUNDC2P2, FXN, FXYD2, FXYD3, FXYD6, FYB1, FYN, FZD10, FZD6, G3BP1, GAA, GAB1, GAB2, GABARAPL3, GABRQ, GADD45A, GADL1, GALNT10,
GALNT11, GALNT15, GALNT18, GALNT2, GALNT3, GALNT5, GALNTL5, GAN, GARIN4, GARNL3, GAS2L2, GASK1B, GATA4, GATA5, GATA6, GBF1, GBP5, GBX1, GCNT3, GCNT4, GCSAM, GDAP1, GDNF, GDPD4, GFAP,
GFI1B, GFOD1, GFPT1, GGACT, GIP, GIPC2, GIT1, GJA10, GJB1, GJB5, GJB6, GJC3, GJD2, GK5, GLCE, GLDC, GLI1, GLI3, GLIS3, GLRA2, GML, GMPR, GMPS, GNA13, GNA14,
GNAI1, GNAL, GNAQ, GNAT3, GNG12, GNG4, GNPDA2, GNS, GOLGA4, GOLGB1, GOLIM4, GOPC, GOT2, GPATCH11, GPC4, GPC6, GPCPD1, GPD2, GPHN, GPLD1, GPM6A, GPNMB, GPR132, GPR149, GPR150,
GPR153, GPR15LG, GPR18, GPR25, GPR37, GPR85, GPR87, GPRIN2, GPX8, GRAMD2A, GRAMD2B, GRAMD4, GRAP2, GRB2, GRHL2, GRHL3, GRHPR, GRIA1, GRIA3, GRIK2, GRIK4, GRINA, GRIP2, GRK2, GRK3,
GRK5, GRM8, GRN, GRPEL2, GSAP, GSDMA, GSDMC, GSDME, GSG1, GSK3B, GSTA3, GSTP1, GTF2F2, GTF2H4, GTF2IRD1, GTF3C4, GUCY1B2, GYS2, H1-0, H1-1, H1-10-AS1, H1-4, HAAO, HACD2, HACL1,
HADHB, HAO2, HAS3, HAT1, HBE1, HBEGF, HCAR3, HCLS1, HDAC4, HDAC9, HDLBP, HEATR5B, HEATR6, HEBP2, HECA, HECW1, HECW2, HELZ, HERC3, HERPUD1, HES2, HGFAC, HGSNAT, HHAT, HHLA1,
HHLA2, HIF1A, HIGD2A, HIKESHI, HK2, HLA-DOB, HLA-E, HLF, HMG20B, HMGCR, HMHB1, HMOX2, HNRNPAB, HNRNPLL, HOOK1, HOPX, HORMAD2, HOXC13, HOXD11, HP1BP3, HPCAL1, HPGD, HPGDS, HPS4, HPS5,
HPVC1, HRH1, HRH2, HROB, HS1BP3, HS3ST1, HS3ST2, HSBP1, HSD17B2, HSD17B3, HSD3B1, HSF2, HSPA1B, HSPA4, HSPA4L, HSPB3, HSPBAP1, HSPG2, HSPH1, HTR1D, HTR3E, HTR4, HTR7, HTRA1, HTRA3,
HULC, HYAL6P, HYCC1, ICA1, ICA1L, ICAM2, ICAM4, ICE2, ID2, ID3, IDE, IDH3A, IER3, IER5, IFFO2, IFNAR2, IFNG, IFNGR1, IFNGR2, IFNK, IFT57, IFT74, IGF1, IGF2BP2-AS1, IGF2R,
IGFBP5, IGFBPL1, IGFL2, IGFL3, IGFL4, IGSF10, IKBIP, IKBKE, IKZF2, IL12B, IL12RB2, IL13RA2, IL15, IL18, IL18RAP, IL19, IL1A, IL20, IL20RB, IL22RA2, IL24, IL2RB, IL31RA, IL33, IL4R,
IL6R, ILRUN, INAVA, INCENP, INHBA, INIP, INKA1, INO80, INPP4A, INSC, INSIG1, INSIG2, INSYN2B, INTS12, INTS6L, INTS7, INTU, IPCEF1, IPPK, IQGAP1, IQSEC2, IRAG2, IRAK1BP1, IRF2, IRF2BP2,
IRF5, IRF6, IRS2, IRX2-DT, IRX4, IRX5, ISCU, ISLR2, ISM1, ITCH, ITFG1, ITGA2, ITGA6, ITGAM, ITGB1, ITGB6, ITGB8, ITIH4, ITM2B, ITPKB, ITPRIP, ITSN2, IVNS1ABP, IWS1, IYD,
JADE2, JADE3, JAG1, JAK2, JMJD7, JUP, KANK1, KANK4, KANSL3, KAT2B, KAZN, KBTBD3, KBTBD6, KBTBD7, KCNC1, KCNC2, KCNC4, KCNE2, KCNG1, KCNH2, KCNIP1, KCNIP2, KCNIP3, KCNJ1, KCNJ10,
KCNJ12, KCNJ15, KCNJ5, KCNJ8, KCNK1, KCNK12, KCNK18, KCNK2, KCNK7, KCNN3, KCNS1, KCNU1, KCNV2, KCTD1, KCTD12, KCTD15, KCTD20, KCTD3, KCTD4, KDM1A, KDM4A, KDM4C, KDM4E, KDM6A, KDM7A,
KDR, KHDC1, KIAA0087, KIAA0930, KIAA1671, KIAA1958, KICS2, KIF13A, KIF21A, KIF26B, KIF2A, KIF5B, KIF6, KITLG, KIZ, KLF11, KLF13, KLF15, KLF3, KLF4, KLF6, KLF9, KLHDC4, KLHL13, KLHL15,
KLHL29, KLHL31, KLHL38, KLK5, KLKP1, KLRB1, KLRG2, KLRK1, KMO, KMT5B, KMT5C, KNTC1, KPLCE, KPNA3, KPNA4, KPRP, KRT1, KRT25, KRT33A, KRT42P, KRT5, KRT74, KRT8, KRT80, KRT82,
KRT83, KRTAP10-7, KRTAP11-1, KRTAP17-1, KRTAP19-1, L3MBTL3, LAD1, LALBA, LAMA3, LAMB1, LAMB3, LAMB4, LAMC2, LAMP1, LAMP2, LANCL2, LAPTM4B, LAPTM5, LARGE2, LARP4B, LAX1, LBH, LBR, LBX1, LCA5,
LCE1B, LCE1E, LCE5A, LCOR, LCORL, LDAF1, LDAH, LDHD, LDLRAD1, LDLRAD4, LDLRAP1, LEFTY2, LEKR1, LFNG, LGALS3, LGALS7B, LGALS8, LGI1, LGR6, LHFPL2, LHFPL6, LHPP, LHX6, LHX8, LHX9,
LIMA1, LIMK2, LIMS1, LIN28A, LINC00051, LINC00111, LINC00114, LINC00158, LINC00161, LINC00174, LINC00189, LINC00222, LINC00304, LINC00313, LINC00474, LINC00475, LINC00520, LINC00523, LINC00574, LINC00588, LINC00696, LINC01550, LINC01588, LINC01590, LINC01600,
LINC02210, LINC02694, LINC02716, LINC02870, LINC02913, LINC02915, LINC03040, LINC03124, LINC03147, LINGO2, LIPG, LIPT2, LLPH, LMAN1L, LMBR1, LMNA, LMO2, LMO3, LMO4, LMO7, LMOD2, LMOD3, LMTK2, LNX1, LOC100126784,
LOC100129550, LOC100130093, LOC100130264, LOC100130987, LOC100132215, LOC100190940, LOC100192426, LOC100268168, LOC100271832, LOC100272217, LOC145783, LOC148709, LOC153910, LOC200726, LOC283914, LOC283922, LOC284009, LOC285768, LOC286094, LOC286238, LOC286359, LOC340017, LOC340074, LOC407835, LOC553137,
LOC642846, LOC642852, LOC645166, LOC646214, LOC654342, LOC728554, LOC729603, LOC90784, LOC90834, LONRF2, LOXL1, LPAR3, LPAR6, LPGAT1, LRATD1, LRATD2, LRFN2, LRIG1, LRP2, LRP5, LRRC10B, LRRC19, LRRC28, LRRC45, LRRC75B,
LRRC8A, LRRC8C, LRRFIP2, LRRIQ3, LRRK1, LRRTM2, LRTM1, LRTOMT, LSM3, LSM5, LSM6, LTBP1, LY6H, LY6K, LY75, LY86, LY9, LYLDT1, LYPD6B, LYPLAL1, LYSMD2, LYST, LZTS1, LZTS3, MAB21L3,
MACF1, MACROD2, MAD1L1, MAEA, MAF, MAFA, MAGEC2, MAGEF1, MAGI1, MAGI2, MAGI3, MALAT1, MALL, MAMDC2, MAML2, MAN2A1, MANBA, MANBAL, MAOA, MAP10, MAP2, MAP2K4, MAP2K5, MAP3K1, MAP3K2,
MAP3K20, MAP3K4, MAP3K9, MAP4K1, MAP4K3, MAP4K4, MAP7, MAP7D1, MAP7D3, MAPK4, MAPK8, MAPK8IP3, MAPKAPK2, MAPRE1, MARK1, MARVELD2, MAS1, MAST3, MAST4, MAT2B, MATCAP2, MATN1, MAX, MB21D2, MBD6,
MBL2, MBOAT2, MCF2, MCFD2, MCHR1, MCM5, MCPH1, MCTP1, MCTP2, MCTS2, MDFI, MDM4, MEAK7, MECOM, MED15, MED27, MED30, MED4, MED7, MEDAG, MEGF9, MELTF, MEMO1, MEOX1, MEP1A
